HBZ (Homo sapiens): relations recorded in MSigDB transcription factor motif sets

HBZ has its expression controlled by GATA1; GATA3; LMO2.